Pathway: P53 pathway feedback loops 1
Species: Rattus norvegicus
Database: PANTHER Pathway, Enrichment Map gene sets
Identifier: P04392
Note: members projected from human orthologs

Genes (5):
Mdm2, Mdm4, Tp53, Tp63, Tp73
